Organism: Homo sapiens
Source: Probes & Drugs

Targets (7):
- FFP: biochemical pActivity 4.5
- HTT (huntingtin): biochemical pActivity 4.45
- MEN1 (menin 1): biochemical pActivity 4.65
- KMT2A (lysine methyltransferase 2A): biochemical pActivity 4.65
- ALDH1A1 (aldehyde dehydrogenase 1 family member A1): biochemical pActivity 4.5
- MAPT (microtubule associated protein tau): biochemical pActivity 4.95
- GLA (galactosidase alpha): biochemical pActivity 6.75

Compound: PD232600
